# meiotic chromosome condensation

Organism: Danio rerio
Source: Gene Ontology annotations
Aspect: biological process
Evidence codes: IBA biological aspect of ancestor

Compaction of chromatin structure prior to meiosis in eukaryotic cells.

Genes annotated directly (2):
- ncaph2 (non-SMC condensin II complex, subunit H2): involved in, IBA
- ncapd2 (non-SMC condensin I complex, subunit D2): involved in, IBA

Identifier: GO:0010032
Synonyms: chromosome condensation involved in meiotic cell cycle
Parent terms: is a chromosome condensation; is a chromosome organization involved in meiotic cell cycle
